GO term: dADP catabolic process
Species: Bos taurus
Database: Gene Ontology annotations
Description: The chemical reactions and pathways resulting in the breakdown of dADP, deoxyadenosine diphosphate (2'-deoxyadenosine 5'-diphosphate).
Identifier: GO:0046057
Synonyms: dADP breakdown; dADP catabolism; dADP degradation
Parent terms: is a purine deoxyribonucleotide catabolic process; is a purine deoxyribonucleoside diphosphate catabolic process; is a deoxyribonucleoside diphosphate catabolic process; is a dADP metabolic process
Aspect: biological process
Evidence codes: IEA electronic annotation

Genes annotated directly (1):
- NUDT18 (nudix hydrolase 18): involved in, IEA
